Organism: Homo sapiens
Source: Enrichr library Rummagene signatures
Set type: gene sets mined from supplementary tables of open-access papers
Resource: https://rummagene.com/

Labelled up (168):
GBP2, EGR1, HIVEP2, ALOX5, FAS, DEPP1, EBI3, ELF3, ZCCHC18, TNC, TNF, CXCR4, MT1X, TFPI2, FAM43A, MYOF, CLIP2, CCL20, TNFAIP3, SLFN5, DCLK1, STAT1, HAS2, EMILIN2, CXCL10,
IKZF1, CXCL5, IFIT3, FOS, RHEBL1, CLIC5, NR4A2, ZBTB33, NR4A1, CD70, CD44, NEDD9, TRAF1, ZC3H12A, CHST13, PDZD2, TAP1, NAV2, IL15, ICAM1, RELB, EGFL6, COL12A1, NUP153, SGPP2,
GPR50, ZHX2, TLR3, PTGES, CSF1, CCL1, ERAP1, CYLD, MAP3K8, GADD45B, CDC42EP5, SORBS1, REL, SELE, NFKBIZ, TAP2, ZMIZ2, CXCL3, MSX1, DTX4, PPP1R15B, COL22A1, DDR1, G0S2, C1QTNF1,
SERPINA3, CAPN12, FMNL3, NOL4, JAM2, UBD, CX3CL1, FIBIN, AMBN, BMP2, MYB, PHLDA1, ANO9, CCL5, IFIH1, PELO, MATN2, NRARP, SH2B3, PTX3, PAPPA, SDC4, CAV1, ALPK2, PSME1,
HLA-DOB, SCG3, PSMB9, PCSK2, CDC20B, BCL3, BIRC3, AGRN, COBL, SLC7A2, PPP2R2C, WNT5A, STUM, PPP1R14C, CCND1, JUNB, IL27RA, VCAM1, GBP1, SNAP25, KRT17, CXCR2, TAPBPL, CA8, NFKBIA,
SORCS1, KLF5, NFKB2, CCL2, CCNA1, RFTN1, SUSD4, SPRY4, TNFAIP6, TNFRSF9, CXCL6, CD83, JAK3, IRF1, ETS1, IER3, LAMB3, PLAT, ADGRG2, DOCK10, TAPBP, SSTR2, APLF, VCAN, LACC1,
FLVCR2, CHST15, PTGER4, MT2A, ID1, TPPP, CXCL1, ABTB2, GBP3, TJP2, GEM, CA3, CDH11, OLFM3, CXCL2, ZCCHC12, TNFAIP8, AQP4

Set: PMC3401231-pone.0041003.s005.xls-293T Flag-Tax-3 up-Gene Symbol
Study: PMC3401231
